Gene set: PMC7923631-13046 2021 1890 MOESM1 ESM.docx-4-Proteomic HMGA1-linked Signature 21 HMGA1
Species: Homo sapiens
Database: Enrichr library Rummagene transcription factors
Study: PMC7923631
Set type: gene sets mined from supplementary tables of open-access papers
Resource: https://rummagene.com/

Genes (21):
ATAD2, CSF1, SMC2, LRRC59, NCAPG, KIFC1, GFPT1, PGRMC1, TRIP13, GNAI3, TOP2A, RRM2, COPS2, BAZ1B, ILF2, KIF11, DDX18, NSD2, PRP4K, RPRD1A, DLGAP5
